endosome organization
Schizosaccharomyces pombe, Gene Ontology annotations

A process that is carried out at the cellular level which results in the assembly, arrangement of constituent parts, or disassembly of endosomes.

Identifier: GO:0007032
Synonyms: endosome organisation
Parent terms: is a vesicle organization; part of endomembrane system organization
Child terms with annotated genes: multivesicular body organization (1)
Aspect: biological process
Evidence codes: IBA biological aspect of ancestor

Genes annotated directly: involved in, IBA (4):
lsb6, pep3, SPOM_SPAC16A10.03C, vps11

Further genes annotated to more specific terms (1):
atg15
